GO term: ATPase inhibitor activity
Species: Drosophila melanogaster
Database: Gene Ontology annotations
Description: Binds to and stops, prevents or reduces an ATP hydrolysis activity.
Identifier: GO:0042030
Synonyms: adenosinetriphosphatase inhibitor
Parent terms: is a molecular function inhibitor activity
Aspect: molecular function
Evidence codes: IBA biological aspect of ancestor; IEA electronic annotation; ISS sequence or structural similarity

Genes annotated directly (3):
- CG13551 (uncharacterized protein): enables, IEA; ISS; IBA
- CG3764 (uncharacterized protein): enables, IBA
- CG34423 (uncharacterized protein): enables, IEA; IBA
